Organism: Homo sapiens
Source: DisGeNET, all sources
Class: Sign or Symptom

Score below 0.1, mostly text-mined (13):
AVP, FBLN1, LCN2, NAGLU, SCN7A, TNNI3, GDF15, FBLN5, OGA, HAVCR1, NBAS, FSD1, FSD1L

Disease: Acute chest pain
UMLS: C0522051
